microRNA set: GO0005248 voltage gated sodium channel activity
Species: Rattus norvegicus
Database: miEAA, miRWalk GO mature

microRNAs (3):
- rno-miR-214-3p
- rno-miR-223-3p
- rno-miR-494-3p
